Organism: Homo sapiens
Source: HGNC gene groups

Members (14):
SLC2A13, SLC2A12, SLC2A3, SLC2A10, SLC2A4, SLC2A9, SLC2A6, SLC2A14, SLC2A7, SLC2A1, SLC2A5, SLC2A11, SLC2A2, SLC2A8

Gene group: Solute carrier family 2 (SLC2)
References: PMID:23506862.
Identifier: HGNC group 2155
Parent terms: subgroup of Solute carrier families (SLC)
